Organism: Homo sapiens
Source: Harmonizome dataset GO Biological Process Annotations
Set type: biological process
Association: gene-biological process associations from curated gene annotations
Measurement: association by literature curation

Genes (85):
SMAD3 CDK1 TNFRSF1A IL6 IL12B NLRP12 WNT3A TRIP6 FLNA TLR9 ZIC1 TLR7 TGFB1 PARP1 HYAL2 TGFBR1 ERBB4 IL18R1 JUP RBCK1 MAVS RBPMS PPP3CA RIGI KANK1
DMAP1 BAMBI CHP2 SLC9A1 TGFB3 IL1B TRIM28 TNF TLR4 SMAD4 EGFR MED1 LEP GLI3 KPNA1 HDAC3 CSF3 DACT1 IL18 IPO5 AKAP6 TPR BMP4 SMO LACRT
PPP3R1 CHERP CD27 GREM1 SHH UACA BMPR1A ZPR1 SEMA5A EDA ECT2 TEK UBR5 EGF TLR2 SPHK1 PTGS2 EDAR IL23A TNFSF14 JAK2 CCL19 PPP3CB STING1 IGF1
DAB2 MAPK14 HSP90AB1 TLR3 RHOA SFRP2 PIK3R2 NODAL PIK3R1 CDH1

Set: positive regulation of protein import into nucleus
Any process that activates or increases the frequency, rate or extent of movement of proteins from the cytoplasm into the nucleus. (Gene Ontology, GO_0042307)
Link: http://amigo.geneontology.org/amigo/term/GO:0042307
